Organism: Homo sapiens
Source: miEAA, GO Annotations indirect mature

microRNAs (18):
- hsa-miR-106b-5p
- hsa-miR-128-3p
- hsa-miR-135b-3p
- hsa-miR-148b-3p
- hsa-miR-193b-3p
- hsa-miR-203a-3p
- hsa-miR-222-3p
- hsa-miR-26b-5p
- hsa-miR-34c-5p
- hsa-miR-3674
- hsa-miR-3929
- hsa-miR-4438
- hsa-miR-4478
- hsa-miR-5680
- hsa-miR-615-3p
- hsa-miR-6806-5p
- hsa-miR-92a-3p
- hsa-miR-92b-3p

microRNA set: cupric ion binding (GO:1903135)
